# Donnai-Barrow syndrome

Organism: Danio rerio
Source: Alliance of Genome Resources disease annotations
Evidence codes: IEA electronic annotation

A syndrome that is characterized by facial and ocular abnormalities, sensorineural hearing loss, agenesis of the corpus callosum, variable intellectual disability, and proteinuria that has material basis in homozygous or compound heterozygous mutation in the LDL receptor related protein 2 gene (LRP2) on chromosome 2q31.

Associated genes (2):
- lrp2b (low density lipoprotein receptor-related protein 2b): implicated via orthology, IEA based on LRP2 (Hsa), Lrp2 (Mmu)
- lrp2a (low density lipoprotein receptor-related protein 2a): implicated via orthology, IEA based on LRP2 (Hsa), Lrp2 (Mmu)

Identifier: DOID:0090144
Synonyms: DBS-FOAR syndrome; diaphragmatic hernia, exomphalos, absent corpus callosum, hypertelorism, myopia, and sensorineural deafness; diaphragmatic hernia, exomphalos, absent corpus callosum, hypertelorism, myopia, sensorineural deafness, and proteinuria; diaphragmatic hernia-exomphalos-corpus callosum agenesis; diaphragmatic hernia-exomphalos-hypertelorism syndrome; diaphragmatic hernia-hypertelorism-myopia-deafness syndrome
Parent terms: is a autosomal recessive disease; is a sensorineural hearing loss; is a myopia; is a syndrome; is a congenital diaphragmatic hernia; is a renal tubular transport disease; is a proteinuria; is a Agenesis of Corpus Callosum
